# cytoplasm (part 2 of 2)

Organism: Homo sapiens
Source: Harmonizome dataset COMPARTMENTS Experimental Protein Localization Evidence Scores
Set type: cellular component
Association: protein-cellular component associations by integrating evidence from experimental studies
Measurement: association by data aggregation

All of the contents of a cell excluding the plasma membrane and nucleus, but including other subcellular structures. (Gene Ontology, GO_0005737)

Genes, continued:
SLC25A22, SLC25A26, SLC25A24, SLC25A25, COPB1, COPB2, CFAP299, HPF1, PSTPIP2, SNX17, SNX15, SNX14, SNX11, SNX19, TMEM87B, BOD1L1, MAP4K1, MAP4K5, EIF4EBP2, NUMB, PSAT1, PXK, SPINT1, KHK, NXN,
EPSTI1, OTX1, EEF1B2, BRAP, LCA5L, NELFA, IRX1, CLEC2D, GPRASP2, APOA1, XPO1, XPO5, XPO6, XPOT, GIT1, SPARC, DBNDD2, DBNDD1, BMERB1, SLIT2, LYPD6, TBL2, PDE8B, DBT, ASTE1,
MED8, CCDC90B, TCF4, PPP5C, MDN1, AMPD3, AMPD2, TET1, RUSF1, PRDX6, PRDX5, AXIN2, CSTB, CD38, R3HDM1, ACADS, SEC16A, ACADL, SUCO, ZC2HC1C, FAM199X, ADAMTS10, PLCE1, DEF8, GALT,
GALE, ALDH1A3, CD22, EYA4, EYA2, IGFN1, CTIF, RHOA, SMC4, OGFOD1, ZNF480, ZNF484, ZNF487, TRAF2, TRAF5, TRAF6, ESD, METTL16, RIOK2, NPR2, TMEM184B, POLR1A, POLR1B, POLR1D, HOXB9,
HOXB6, DYRK2, NR2F1, ELL2, EIF2S1, EIF2S2, TMEM222, DCTPP1, DHRS7, DHRS1, DHRSX, TPO, SNAI1, OSBPL11, ENG, FAM81A, SET, COL25A1, ELMOD3, FEM1B, METTL21A, TMED10, LTBR, MAP3K8, MAP3K9,
MAP3K2, MAP3K1, MAP3K7, MAP3K4, SETD2, SETD5, SETD6, PSRC1, PRSS21, RRM2B, ABRACL, FLACC1, MAST2, RBFOX2, GALK2, FARSB, FARSA, IL23A, TLN2, TLN1, STRN, NTMT1, RNASEL, CCDC83, ZNF567,
FAM161B, STYXL1, TOP2B, FGF5, FGF3, CMSS1, OLFML2A, SDC1, SDC2, SDC4, XYLB, NUMA1, DGKH, DGKE, ZNF169, TXNDC15, TXNDC16, ZNF160, LHX1, VEGFA, RHEB, EMC8, EMC3, COL2A1, AARS2,
MEAK7, EXOC3, EXOC1, EXOC6, EXOC4, EXOC8, ANK2, CENPE, SSH1, CENPV, CENPT, MIF4GD, TRIB2, DHX30, CABIN1, ZNF768, MYO9B, EZH2, RAVER2, BOLA1, NDUFB5, NDUFB4, ANKRD45, ANKRD44, PHB1,
KANSL1, SENP7, RBM33, MCMBP, CARD19, ZNF30, SHOC1, SH3GL1, ITPRIPL2, UPP2, CYBRD1, SPAG1, SLC2A10, POFUT4, MTHFD2L, ARHGEF28, P4HTM, DSCAM, SPRING1, TDO2, IL18R1, CFAP53, MANF, CBL, NPDC1,
HIC1, RXRA, ABCA7, NBEAL1, EFNB2, TSNAX, FTSJ1, DERL1, DERL2, TIMM29, BRME1, FBN2, ZBTB26, MIR3124, XTBD1, NCEH1, MPP1, MPP7, PALS1, MPP4, MYLK, FNDC3A, FNDC3B, CORO2A, CCDC138,
STK33, STK36, DNAAF5, CLEC16A, PLXNA1, PBDC1, ASNS, MAP2K3, MAP2K2, MAP2K1, BORA, KDM5A, IFT122, ETV6, IKZF5, CDR2, BRPF3, BRPF1, LUZP6, LUZP1, SPR, SPN, SP4, ATP2A1, FAM169A,
SDK1, RETREG3, RETREG2, RNF114, SPHK1, BEGAIN, XPA, ATG4C, ATG4A, DPYSL3, MLF2, RSPH1, DENND4C, ITGB1BP2, RAC1, GARIN1B, CLCN6, DNAJA2, DNAJA3, DNAJA1, DNAJA4, CYREN, MRPL23, MRPL22, CHD1L,
RNF130, RAPH1, RNF138, GID4, MYO1D, MYO1C, ANAPC13, BCR, CTPS2, CEP57, NEMF, LGALS3, TRNT1, MYO10, LPGAT1, ILKAP, WRAP53, TAX1BP1, ZFAND6, ZFAND5, ZFAND1, LGTN, SLC39A13, SLC39A14, CEP126,
SMAD4, EVI5, MICAL2, BMP6, MTURN, TERF2, RASSF8, RASSF1, RASSF3, CAP1, TTC3, CAPS, CAPG, MPG, MCPH1, CYRIB, CORO6, KLHDC8B, IL6ST, SBF2, LMBRD2, PHPT1, CFAP263, PPP1R7, CAMSAP2,
PPP1R2, RRP15, ACAT2, CMTR1, SLC37A3, SLC37A4, CDK17, CDK14, BFSP2, BFSP1, FAM216A, MMP24, TSFM, DAAM2, YIF1A, MRPS34, TBC1D5, CNOT6L, CSKMT, PRKAA1, DDX23, DDX20, ZNF155, TRUB2, PARD6B,
STOML2, STOML1, TIMM8A, NT5C, NT5E, INSYN1, GNAS, GNAL, FST, METTL25B, PLEKHM3, MSI2, MSI1, ENGASE, COQ9, C1R, COQ3, WWC3, GPR107, RNF7, PRPF40A, LRRC63, SIRAL2, SIRAL1, ACTR6,
ACTR2, KHDRBS2, CBY2, WNT8A, HIPK3, HIPK1, LARP7, CDKN1B, TMEM123, ZC3H7A, S100A3, LONRF1, SINHCAF, ANKRD11, TUSC2, RUVBL1, RUVBL2, NUDCD2, NUDCD3, NUDCD1, GMNN, NUDT17, NUDT18, STX8, IFI6,
STX3, STX2, STX5, STX6, RPS3A, DRG2, LRSAM1, PHYKPL, GNPTG, TBC1D22B, TBC1D22A, NKTR, KIF2C, ENSA, BRCA1, KIF24, KIF22, TASOR, TASOR2, PDZK1, GTPBP4, GTPBP3, TIPIN, PLK1, SMS,
KLHL28, PCGF3, ATP8B2, ATP8B1, ZBTB33, ZBTB37, SMC1A, AURKAIP1, PFDN1, PFDN2, PFDN5, MTHFS, DDOST, MCOLN1, EFTUD2, ERLIN1, NUDT16L1, ACT, CPSF7, MAD1L1, TTLL5, TTLL4, HYCC1, NOA1, GCC2,
TBC1D8B, DAB2IP, TRDN, MCC, FERMT1, ZNF354A, DNAJB11, SAXO6, WWTR1, SGO1, CD68, ISCU, EHBP1L1, ADAMTS20, GLIS3, DCP1B, USP13, SMIM7, UQCC5, SREBF1, OXCT1, ZNF320, MTA1, SLC28A3, DIMT1,
POLR3GL, PARP12, PARP10, PARP11, BACH1, WSB1, MOGAT3, RPS6KA1, RPS6KA2, RPS6KA4, FTCD, SPNS1, HEXD, ERMARD, RAB23, RAB25, RAB26, CD74, PPP2R3A, NQO2, ARRDC2, KIAA0930, RABGAP1L, ELK3, ELK4,
CEP97, TRAF3IP2, C1orf21, TMEM214, COX10, TMEM218, UQCC6, ALCAM, FBXW9, FBXW4, YKT6, TJP2, TJP1, RHPN2, TOR1B, CHCHD1, CANT1, PNKD, KAT7, PNRC1, GAPDH, RPUSD1, ZFAT, ZNF614, SLC3A2,
NLRP10, CAMK1D, TRMO, RDH14, C2orf80, ZSCAN20, TDRD5, WDR55, WDR54, MBTPS2, EIF4G3, WDR59, MACIR, MFSD6, USP54, USP53, ZNF518B, B3GALNT2, TACC2, KIF20B, KIF20A, ZNF557, ADRM1, RPL38, RPL36,
RPL34, ATF5, ATF4, PLPP2, BUB1B, CTTNBP2, MDFIC, SNRNP25, SNRNP27, ANKS6, SENP6, BHLHE40, ECHDC3, SARS1, WRNIP1, HERPUD1, BRMS1L, TSC22D2, CD2BP2, GADL1, ADAMTSL4, CA9, KNSTRN, IRS1, FGFR4,
DCTD, UBE2H, UBE2K, NAA15, UBE2F, UBE2Z, HDHD2, PDE3A, NDUFA8, BIRC3, ANKRD17, ANKRD12, ANKRD10, MEA1, CRY2, HAUS7, HAUS2, TNFAIP6, TNFAIP3, DTX3L, SDCBP, LMBR1, ANKRD34C, CSE1L, MARCKSL1,
UNC45A, UNC45B, VPS8, ARHGEF11, ARHGEF12, ARHGEF17, ARHGEF18, GPLD1, SLC39A1, SCAF1, CAD, COA5, COA4, COA6, COA1, ARSF, ARSA, UFC1, ACP7, ZNF184, ZNF181, MOAP1, ZNF236, TRAM2, TGFB1,
MTERF3, MTERF4, VAMP4, VAMP7, VAMP8, TGFBI, VRK1, VRK2, CRYL1, ALPK2, FAM184A, HSPH1, GIMAP8, MYOM3, FBXO7, FBXO8, MYEF2, DNAJC1, CORO1C, WASF2, HECTD4, LZTFL1, RALGAPA2, KCNMB3, PNCK,
NPRL3, NPRL2, SIRT2, SIRT1, SIRT7, SIRT5, KDM6A, NAGK, PGAP3, MFAP3, MFAP1, HBS1L, GYPA, GYPC, SNAP25, LITAF, SNAP29, SFXN5, SFXN2, SFXN1, CCT3, CCT4, CCT5, SWI5, ASPA,
ASPH, LRRC2, TNIP2, LBR, ACIN1, TSEN15, SNX3, SNX7, SNX5, ORAI3, FABP7, FABP4, FABP5, FABP2, FANCD2, EP300, NEU3, SLC30A5, SLC30A7, SLC30A6, EML1, CNN3, CHAC1, XKR9, EIF5B,
COPRS, DRAM2, RPL13A, KMT2A, RO60, NNT, RPP30, FDPS, DENND5A, TNC, ARMC6, LRG1, ARMC1, MRM1, CHGA, MSN, SIGLEC8, NCBP1, NT5DC3, CBLB, ZNF44, PNISR, LILRB5, PPTC7, NOL8,
NOL6, OLIG2, OLIG3, CDC45, YLPM1, PRL, DLD, NUDT1, COL16A1, LARS1, MEF2B, MEF2A, LCORL, RPLP0, SLC16A2, ARHGAP33, ARHGAP39, TAOK3, TTN, SLC15A1, PQBP1, SLBP, HIF1A, ABCF3, PRKAB1,
LRCH4, LRCH1, MBD3L1, ZNF106, RALGAPA1, LRRC37B, TMEM266, PEX19, FAM174C, PLEKHJ1, CRMP1, DCUN1D1, DCUN1D2, DCUN1D3, IL17RD, IL17RA, TES, RPS19BP1, ALS2, LRRC57, LRRC58, CCDC146, MT-ATP8, OSBPL8, OSBPL9,
OSBPL2, OSBPL3, OSBPL7, CCBE1, LMO7, ATPAF2, LARS2, PSMC1, PSMC3, PSMC4, PSMC5, PSMC6, MARCHF1, CDKN2B, WT1, HCCS, RIPOR1, ACCS, EHHADH, FREM2, PID1, GSKIP, TIAM2, GFOD2, GFOD1,
KATNAL1, ATG13, ATG14, FRMD8, GLCE, GSTM2, RCHY1, CPT1A, TPST1, MCM7, MCM6, MCM2, DUSP14, DUSP10, SQSTM1, IFT25, CFAP276, DRC2, CCDC68, SH2D5, SART1, SLC25A42, SLC25A45, OTULINL, ANKEF1,
PDZD8, C8orf48, UST, PACS1, SBNO2, RNF166, ZBTB41, ZBTB45, ZBTB48, FDXR, MRPL55, MRPL51, MRPL52, DRC9, IQCE, IQCH, WDTC1, FDX1, NF1, ATXN7, ATXN1, STRIP2, LASP1, MICALL1, MREG,
EBAG9, EEFSEC, SCARB2, NIBAN1, MYBPC1, SPRY4, USF1, SLIRP, DYNC1H1, TPD52, ARMH1, LIMA1, TCF7L2, GBF1, DDT, LAMC2, LAMC1, PCBD1, RIMBP2, MTSS2, MDH1, CASP4, CASP3, CASP9, KRT23,
KRT24, PNMA1, SRP19, ASPM, NCF2, UNC13B, OSGIN1, C17orf58, MAP7D3, MAP7D2, MAP7D1, IFNAR1, IRAK1, IRAK4, CEP295, ACVR1C, SERPINE1, PDLIM4, PDLIM5, MCCC2, ZDHHC1, TNK2, ZDHHC5, ZDHHC9, HES6,
CAPNS1, CDC123, DYNC2I1, GPR156, GPR158, RPTOR, SLC25A3, KPNB1, RTN2, RTN3, CYB561D2, HUWE1, PKP3, ANTKMT, EYS, ELMO3, RAMAC, ATXN7L3, ATXN7L2, RAB13, RAB1A, RAB1B, BORCS7, CATSPERQ, TMEM245,
LSM1, DCBLD2, MYRF, MIIP, PCDHB4, INSM2, RPAP1, NAXE, TMTC1, OCEL1, GAL, GAK, SUV39H2, CPNE3, SCO2, NDST2, GFRA3, ADAMTS15, SLMAP, LNX2, IFT74, SNX9, SYDE1, MCEE, PDIA6,
PDIA5, PDIA4, TSGA10, FIRRM, TSG101, NICOL1, FGL1, FGL2, MAGEA1, HOMER1, HOMER2, THAP2, THAP3, C3orf52, TRIM11, DDX42, SCMH1, EPS8L1, EPS8L2, YOD1, CROCC, LACC1, TXNDC9, TXNDC2, TENT5A,
PRMT9, TMEM176A, CD207, UMPS, DHX57, BLOC1S4, GCDH, PRICKLE2, SLC16A14, VEZT, CREBL2, PLIN3, SMAP1, SMAP2, CYTIP, TMEM120B, THAP10, TYW2, ANKRD27, ANKRD24, TRIM35, KALRN, MOCS2, TANGO6, ADISSP,
N4BP1, N4BP2, HEATR3, HEATR1, FUCA2, IKBKB, IKBKE, DYRK1A, IMPA1, PLAGL2, SLC46A3, SERPINA10, SDR9C7, H1-0, FIGNL1, PNPT1, ALOX12, INPPL1, ALKBH4, COQ8B, ADCK5, ADCK2, LMAN1, IDH2, GLYR1,
SIK1, SIK2, DUS3L, QARS, RAB9A, BPGM, CUTC, ADGRE5, IFITM1, ATP11B, COQ10B, TSPOAP1, SLC26A6, LRRC8D, SACK1H, NPM3, TMEM25, AP5S1, GIP, SCGN, BNIPL, PAICS, VWA5B2, VTA1, BNIP2,
NAB1, AKAP13, AKAP10, SKIDA1, WDR89, JAG2, JAG1, AJUBA, USP24, DEPDC1B, USP21, USP20, CCSER2, CDH1, CDH3, TERF2IP, C1orf56, PGBD1, ECSIT, SUPT6H, ZNF500, ZNF503, ZNF507, NUAK2, FGD1,
FGD3, KEAP1, POLA2, POLA1, FBRSL1, MEGF9, ZBTB2, ARK2N, ZBTB4, CARD10, CARD17P, CUL4B, GLCCI1, SLC6A1, SLC6A9, FMNL2, FMNL3, MAPRE3, OBI1, MED28, MED21, MED27, SEPTIN7, SEPTIN2, TRIAP1,
PARP8, MPST, ALDH7A1, YES1, STAM2, ZCCHC2, ARID3A, NECAB1, FNBP1, BTN3A3, YTHDC2, GCLM, GRHL1, GCLC, WIPI2, PKDCC, ATP6V1D, ATP6V1A, DTL, ATP6V1H, RAP1GDS1, IL11RA, RBM17, RBM19, SUCLA2,
RELL1, ZNF18, NFE2L2, ARAP2, STK17B, CYB5R2, CYB5R1, TGFBR3, MLLT10, BCAR1, BCAR3, CD99, C6orf62, SOX4, MIMS1, MIMS2, OSBPL1A, CRTC1, CRTC3, SDHAF3, SDHAF4, PRTFDC1, NUSAP1, PCOLCE2, AACS,
NR1H3, ABCC8, ABCC9, ABCC4, ZZEF1, DNM2, MRPL58, ZNF282, RAD23B, RCOR3, TIMM23, ELF2, MICOS13, SLFN11, CFL2, SLFN13, PLEKHG2, RNF14, RNF17, RNF10, CAMK1, STK40, COL4A1, HLCS, COX4I1,
CCDC117, MCM10, UQCRC2, UQCRC1, GGCT, EIF2B4, EIF2B2, EIF2B1, MAB21L4, IFT140, TMEM141, RTKN2, FAM32A, ZMAT2, MYBL1, MYBL2, TARS1, PSMA6, MBNL1, MBNL3, MYCBP, HABP4, NDRG1, NDRG2, NDRG3,
NDRG4, SRSF5, CISD2, CLNS1A, ZNF582, ZER1, FHIP2A, SRC, ZNF326, ZNF329, SRM, EIF2AK2, TIMCC, TIMM17B, PIGB, PIGG, PIGL, PIGN, PIGQ, PIGR, PIGX, NTRK2, NTRK3, SAP18, ATG2A,
NHP2, TPRKB, TALDO1, CRY1, WEE2, AKAP4, AKAP7, EIF2A, CETN3, DNAJC8, DNAJC5, DNAJC6, DNAJC7, DNAJC3, SORT1, RNF157, SPAG16, SPAG17, PMPCA, NEO1, P2RY2, GUK1, MTCL3, TCP11L1, TAOK2,
SLC22A14, NSMCE1, ARHGDIB, TOP1MT, TANC1, CES1, CES2, SAC3D1, RAET1E, ERBB2, SMPDL3B, SELENOS, SMPDL3A, PKNOX2, MED13L, DPF2, VPS41, BCAP29, GMEB2, SZRD1, BLMH, KLF17, GBE1, NDUFS2, NDUFS3,
NDUFS4, NDUFS8, ZRANB1, ZRANB3, CLTC, CPNE5, SNRPA, ZDHHC17, ZDHHC13, PRKAG2, ZNF174, ZNF175, DDX43, PTER, PTEN, ELAVL1, LSM14B, SPSB3, HINT2, HINT3, PLEKHO2, E2F4, ZDBF2, CTBS, ARFGAP3,
IFI27L2, ZNF436, RALGDS, ACTL8, TXLNA, FEZ1, FEZ2, IL12RB2, ATP6AP1, ATP6AP2, ACOT8, ACOT9, ACOT7, RBBP9, RBBP4, NARS1, GSPT2, GSPT1, RALGPS2, MIER2, TENT4A, TENT4B, LRBA, TOLLIP, PPP2R5D,
PPP2R5C, LCMT1, CAPN14, HYI, MPRIP, THUMPD1, THUMPD3, CHORDC1, PXDNL, AFDN, MLLT1, MLLT3, SYNJ1, SYNJ2, IL15RA, LYRM7, OAS1, CCDC81, UBAP2, CDC6, DDX60L, TMEM97, KLHL38, PEX5, PEX6,
GNAI2, POMK, RPS11, TSSC4, EIPR1, RRAGA, RRAGB, PTPRF, PTPRA, DNAAF19, IFT27, IFT22, RNASEH1, RC3H2, IFIT1, ZFP28, WDR37, EIF4A2, KCNC4, GIGYF2, TLE1, ABITRAM, TFPI, CARINH, RIMOC1,
BRD10, LTBP1, LRWD1, MBD1, REXO2, SLC25A12, CCDC12, ZNF280D, STAR, COX6B2, IRF3, IRF1, SNX27, RUNDC1, DDX19A, TRIM68, UNG, TRIM65, TRIT1, NRF1, SERTAD2, SERTAD4, ARAP1, ACMSD, RAB15,
DMTF1, TELO2, TNFRSF14, VIRMA, TNFRSF1A, HPRT1, CHRD, WASL, RHOBTB1, CXorf38, CCNG2, GCAT, DAP, LRP12, BICD2, AGL, AGK, AGA, PIK3CA, PPP4C, ZSWIM6, ZSWIM7, ZSWIM1, ZSWIM8, MAX,
ERI3, CTH, VPS35L, ARF1, RAB11FIP1, AASS, CD44, CD47, FAR2, PAK2, PAK3, MFSD2A, NUBP2, NUBP1, GAS1, GAS6, LYSMD2, CHPF2, PSAPL1, UNK, CUL9, CUL7, ICOSLG, ANXA11, MRPL4,
MRPL2, MRPL3, MRPL1, MRPL9, RTKN, CD79B, MEOX1, CERT1, GFUS, RPS6KC1, IDO1, CATSPER2, LRRC8C, SLF2, PA2G4, ULBP2, UQCC3, UQCC2, POLR2A, POLR2C, VBP1, ITFG2, TMEM230, MSX1, SIN3A,
TMCO6, UACA, ING5, ING1, SGK1, ACP5, ACP1, MEX3B, MTMR4, MTMR3, TACSTD2, FARP2, FARP1, SNAP47, DEPDC7, DEPDC5, SCYL3, STXBP1, STXBP3, STXBP5, STXBP4, ENY2, HAP1, CDK1, CDK5,
CDK6, CDK7, HAPLN3, SUPT3H, PRKCI, PRKCD, PRKCZ, RER1, SGSM2, MUL1, PPIL4, PPIL6, YJU2, CCDC97, CCDC91, ZNF570, ZNF573, ZNF576, SETDB1, GPATCH8, RPL13, RPL18, GPATCH1, PDZK1IP1, FAM162A,
TOP3A, ILK, RABEP2, FLT3LG, FAM174A, RB1CC1, NSF, CENPC, MCF2L2, GSE1, CGREF1, PLEKHA4, PLEKHA6, TFE3, UBXN4, PLEKHA1, TFEC, BTBD8, ECI2, RTF1, SYVN1, ERRFI1, AMZ2, ZNF776, ZNF772,
GZMB, PPP2R1A, LEF1, MTFMT, PGF, DYM, IVNS1ABP, CBFB, CGNL1, TIFA, ZNF25, TMEM268, SH3TC1, RNPEP, RANBP9, CEMIP2, TSPO, PODXL, CAPRIN2, CCNT2, GAREM1, EARS2, TBX3, A2M, FAS,
COG3, COG2, COG6, COG4, PCBP2, LZTS2, NHSL1, COP1, TRMT5, TRMT1, MNAT1, SEMA3C, DESI1, ZNF251, ZNF250, CREB3L4, RARS2, PRR11, TIMM13, TIMM10, C6orf118, RNF25, RNF26, CNOT6, EAPP,
RASAL1, RASAL2, SLC12A6, SLC12A1, LRRCC1, CCDC120, STK24, TCF25, TCF20, PRR4, KDM4A, CRACR2A, PSME3, PSME1, TOPBP1, GRHPR, TAGLN2, ZMYND8, NARS2, NUP58, GMPS, MIS18BP1, CDS2, CDKN2C, CYP4V2,
FHIP1A, GSS, ATP2B1, ATP2B3, HSF2BP, NFATC3, SORL1, POLD1, POLD3, DLC1, NUB1, ID2, ID3, ID1, ORC5, ORC2, ORC1, DMKN, OSGEP, KIAA0586, BARX2, PLB1, SASH1, ALKBH5, CYB5B,
ZMPSTE24, MRPL37, MRPL38, THOC3, THOC1, THOC7, RECQL5, RECQL4, GON7, NLN, PHLDB3, MTMR10, BBX, ELOA, CEP57L1, POR, MON1B, RBM41, RBM42, PPM1F, PPM1D, PPM1B, PPM1L, GINS4, ADPRM,
ADI1, C9, C3, SH3D19, AP3B1, PPP1CB, ZYX, VSIG10, HSDL2, SOCS5, ABHD15, ABHD11, PTS, ARPC2, ERCC6L2, LAP3, RTL6, HIVEP1, EOGT, PGRMC2, PGRMC1, MINAR1, CMAS, SAMD15, SAMD12,
TEX9, POLR1G, ARHGAP17, ARHGAP15, ARHGAP10, ARHGAP18, BCDIN3D, TEDC1, HID1, TIMD4, ARFIP2, TRIP11, TRIP13, DNAL4, MIGA1, MIGA2, GTF2E2, PLEK2, DRC5, OXLD1, MSH6, COPA, ATF7IP, RESF1, LRRC71,
LRRC73, PNPLA7, PNPLA4, PNPLA8, PHTF2, WBP11, PRKRIP1, CCDC102B, LSG1, HNRNPLL, RFXANK, PIM2, SLC35A5, SLC35A2, ASIC4, ABCB11, RBPMS, TNPO1, METTL1, METTL4, METTL5, HCFC2, HCFC1, ASZ1, MINDY1,
PDPK1, MYO18A, IL16, NCAPD2, ZNF358, SRGAP1, SRGAP2, DLK1, RCC1L, GRIPAP1, ANKRD13D, PTK2B, MKLN1, TXNRD2, TXNRD3, CDKL5, CDKL3, CRYBG1, IQGAP1, IQGAP2, ZG16B, POU2F3, POU2F1, RNF187, RNF181,
RNF180, ZBTB21, CST3, MBIP, STRN4, MVB12A, COL13A1, AIMP2, CYCS, HSH2D, GPX1, INTS14, TRMT11, MYC, TRMT1L, AFG1L, SPC25, METAP2, CCDC66, MRPS35, TBC1D2, MRPS31, MRPS30, HSPA12B, FRMD4A,
FRMD4B, LSM12, ALDH9A1, LAMA1, LAMA4, TRIOBP, DYNLRB1, ABR, TEX261, TEX264, SAMD9L, VSIG4, NKAP, CYB5D2, MAPK7, PAF1, DTD1, LMTK1, GNB1L, ABHD14B, INTS6L, MAP6D1, KAT6A, NGEF, GPBP1L1,
BST2, ARLN, LY6K, TYW1, SPATA24, RUBCNL, CYC1, SCAMP4, TSPAN6, TSPAN9, ZNF449, SERAC1, RASD2, AP1G1, FCMR, SCP2, HJURP, DOK1, RAB3D, ARMC8, ARMC9, ARMC7, ARMC3, ACTL6A, RANGRF,
HSPA4, LIFR, CEP83, TTK, SFT2D1, DAP3, TMEM192, FOXC1, SHROOM2, MIOX, RPN1, RPN2, PES1, ASB3, ASB9, ZNF606, ZNF608, PIRT, GCK, DLST, SNAPIN, VASP, PAPOLG, ZSCAN32, ZSCAN31,
ZSCAN30, WDR62, SKIC8, CFAP251, KIF5B, IFNGR1, FSAF1, USP48, USP42, VAT1L, RPS7, VDAC3, VDAC2, VDAC1, MCM3AP, RPL28, RPL21, RPL23, ZUP1, MISO1, C3orf38, ACYP1, ACSL4, ACSL5, AP1AR,
NEDD4, DECR1, COMMD9, ZMYM2, ZMYM4, ANO7, HIP1R, GTF2I, CHUK, APOBEC3A, LPIN3, SLC1A1, SLC1A3, MCUB, CCNL1, NOMO1, BAZ1A, GTF2IRD1, TBC1D30, TBC1D32, TRNAU1AP, TMEM126A, TMEM126B, SF3B4, RLIM,
MCRIP1, EDRF1, PKD2L2, CWC25, CWC22, C9orf40, CARNMT1, C9orf43, FMO3, CASZ1, JADE3, SHQ1, KRT86, TSEN2, FAIM, STX10, STX17, MOSPD2, DPP8, DPP9, DPP7, HS1BP3, TMIGD1, STMN1, DNAAF1,
CEP164, BCAN, CFAP97, CWF19L1, CWF19L2, DUSP8, RBL2, TMLHE, SEMA4D, ZNF195, HOXC11, RTTN, OTUD4, PEA15, BNC2, CRAMP1, RAD18, LINS1, TNNC1, SEC62, HRNR, TPT1, FAM185A, MYH6, MYH7,
MYH9, VGLL3, MARF1, SATB2, CNNM3, PIP5K1C, PIP5K1A, UBN2, GPR34, SUGT1, ZC3HAV1, RIPK4, SCEL, PUS10, DIP2B, AHCYL1, AHCYL2, CAPN7, CAPN6, CAPN5, CAPN2, DLEU1, GRAMD2B, GRAMD2A, ZNF527,
ZNF526, C1GALT1, PIM1, GORAB, FKBP7, FKBP8, FKBP9, C9orf78, TBCE, AK7, AK5, ETAA1, RCAN1, RCAN3, PARVA, BEND2, BEND3, GRAMD1A, YAP1, TUBGCP5, KIF13A, HPS3, ARID1B, YIPF3, YIPF2,
YIPF4, LRRC75A, YPEL5, MRTFA, SAPCD2, EIF4H, EIF4E, EIF4B, RPL10A, USP4, USP5, KRABD5, ZC3H7B, LINGO2, PRPSAP2, MYO5A, FAM13C, SPMAP2, DARS2, STAT3, STAT2, SUCLG2, ALDOC, TMOD3, ZNF79,
ZNF76, ZNF77, LNPK, CPS1, BET1L, NOM1, PHF20L1, ACAP3, ATRN, SELENOM, SELENOK, SELP
